Hedgehog signaling events mediated by Gli proteins
Mus musculus, NCI-Nature Pathway Interaction Database, Enrichment Map gene sets

Note: members projected from human orthologs

Genes (47):
Sufu, Hdac2, Ift172, Gnaz, Fbxw11, Gli2, Map2k1, Gnai2, Gnai1, Sin3b, Prkaca, Sin3a, Rab23, Stk36, Lgals3, Csnk1g1, Csnk1d, Ptch1, Gli1, Akt1, Pias1, Btrc, Spop, Rbbp7, Crebbp,
Gli3, Smo, Foxa2, Csnk1g2, Gnb1, Gng2, Csnk1g3, Csnk1e, Mtss1, Kif3a, Sap30, Shh, Rbbp4, Gnao1, Prkcd, Gsk3b, Csnk1a1, Ift88, Hdac1, Gnai3, Arrb2, Sap18b
